Relations of Homo sapiens TOLLIP in curated interaction databases, through Pathway Commons

TOLLIP interacts with ABCB6 (IntAct/BioGRID) [PMID 21903422]; ACE2 (BioGRID) [PMID 36057605]; ACLY (BioGRID) [PMID 33545068]; ACTG1 (BioGRID) [PMID 33545068]; ACTMAP (IntAct/BioGRID) [PMID 32296183]; ACTN2 (IntAct/BioGRID) [PMID 25910212]; ADAM9 (BioGRID) [PMID 33545068]; ADAR (BioGRID) [PMID 33545068]; AFAP1 (BioGRID) [PMID 33545068]; AHNAK (BioGRID) [PMID 33545068]; AKAP12 (BioGRID) [PMID 33545068]; AKR7A2 (BioGRID) [PMID 33545068]; ALG1 (BioGRID) [PMID 33545068]; ANKRD13A (IntAct/BioGRID) [PMID 21903422]; ANLN (BioGRID) [PMID 33545068]; ANTXR1 (BioGRID) [PMID 33545068]; AP2A1 (BioGRID) [PMID 33545068]; APEH (BioGRID) [PMID 22863883]; AR (BioGRID) [PMID 32814769]; ARRDC3 (IntAct/BioGRID) [PMID 32296183]; ATP1A1 (BioGRID) [PMID 33545068]; ATP5PO (BioGRID) [PMID 33545068]; ATXN1 (IntAct/BioGRID/HPRD) [PMID 16713569, 32814053]; AURKA (BioGRID) [PMID 32989298]; BHLHE40 (IntAct/BioGRID) [PMID 20936779].
TOLLIP interacts with BIRC2 (IntAct/BioGRID) [PMID 21903422]; BOD1L1 (BioGRID) [PMID 33545068]; BST2 (BioGRID) [PMID 33545068]; CACNA2D1 (BioGRID) [PMID 33545068]; CAV1 (BioGRID) [PMID 16107720]; CCAR1 (BioGRID) [PMID 33545068]; CCNF (BioGRID) [PMID 33729478, 36114006]; CCNO (HPRD) [PMID 15231747]; CCT2 (BioGRID) [PMID 33545068]; CCT4 (BioGRID) [PMID 33545068]; CDIP1 (IntAct/BioGRID) [PMID 32296183]; CEP72 (BioGRID) [PMID 33545068]; CFTR (IntAct) [PMID 36012204]; CHD6 (IntAct/BioGRID) [PMID 20936779]; CHERP (BioGRID) [PMID 33545068]; CIMIP2B (IntAct/BioGRID) [PMID 32296183]; CIR1 (BioGRID) [PMID 33545068]; CLPX (BioGRID) [PMID 33545068]; CLTA (BioGRID) [PMID 33545068, 35271311]; CLTC (BioGRID) [PMID 33545068, 35271311]; CLU (BioGRID) [PMID 33545068]; CNOT1 (BioGRID) [PMID 33545068]; COLGALT1 (BioGRID) [PMID 33545068]; COPS4 (BioGRID) [PMID 33545068]; CPSF6 (IntAct/BioGRID) [PMID 25416956].
TOLLIP interacts with CREB1 (BioGRID) [PMID 33961781]; CSN1S1 (IntAct/BioGRID) [PMID 20936779]; CSN2 (IntAct/BioGRID) [PMID 20936779]; CSRP2 (BioGRID) [PMID 33545068]; CSTF1 (IntAct/BioGRID) [PMID 21903422, 33961781]; CTNNB1 (BioGRID) [PMID 33545068]; DAB1 (IntAct/BioGRID) [PMID 25416956]; DAZAP2 (IntAct/BioGRID/HPRD) [PMID 16189514, 19060904, 25416956, 32296183]; DBNL (BioGRID) [PMID 33545068]; DCAF7 (BioGRID) [PMID 33545068]; DCDC2 (IntAct/BioGRID) [PMID 32296183]; DCTN1 (IntAct) [PMID 32814053]; DDIT4L (IntAct/BioGRID) [PMID 32296183]; DDX39A (BioGRID) [PMID 33545068]; DDX55 (BioGRID) [PMID 33545068]; DIABLO (IntAct/BioGRID) [PMID 21903422]; DIAPH3 (BioGRID) [PMID 33545068]; DMAP1 (BioGRID) [PMID 33545068]; DPYSL2 (BioGRID) [PMID 33545068]; DRG2 (BioGRID) [PMID 33545068]; DYNC1H1 (BioGRID) [PMID 33545068]; DYRK1A (BioGRID) [PMID 30773093]; DZIP3 (IntAct/BioGRID) [PMID 21903422]; ECPAS (BioGRID) [PMID 35271311]; EEA1 (BioGRID) [PMID 33545068].
TOLLIP interacts with EIF2AK2 (IntAct/BioGRID) [PMID 21903422, 33545068]; EIF3L (BioGRID) [PMID 33545068]; EIF4B (BioGRID) [PMID 33545068]; ELAVL1 (BioGRID) [PMID 19322201]; EPB41L2 (BioGRID) [PMID 33545068]; ESR1 (IntAct/BioGRID) [PMID 31527615]; ESR2 (BioGRID) [PMID 29509190]; FADS1 (BioGRID) [PMID 33545068]; FAM168A (IntAct/BioGRID) [PMID 32296183]; FARSB (BioGRID) [PMID 33545068]; FHL2 (BioGRID) [PMID 33545068]; FTH1 (IntAct/BioGRID) [PMID 20936779]; G3BP1 (BioGRID) [PMID 36692217]; GCAT (BioGRID) [PMID 33545068]; GGA1 (BioGRID) [PMID 15047686]; GGA2 (BioGRID) [PMID 15047686]; GGA3 (BioGRID) [PMID 15047686]; GIPC1 (IntAct/BioGRID) [PMID 29467281]; GNA13 (BioGRID) [PMID 33545068]; GNAI2 (BioGRID) [PMID 33545068]; GOPC (BioGRID) [PMID 33545068]; GRSF1 (BioGRID) [PMID 33545068]; GTPBP6 (BioGRID) [PMID 33545068]; GUCD1 (IntAct/BioGRID) [PMID 32296183]; HABP4 (BioGRID) [PMID 33961781].
TOLLIP interacts with HADHA (BioGRID) [PMID 33545068]; HDGFL2 (BioGRID) [PMID 33961781]; HECTD1 (BioGRID) [PMID 33545068]; HERPUD1 (IntAct/BioGRID) [PMID 20936779]; HGS (BioGRID) [PMID 33545068]; HLA-A (BioGRID) [PMID 33545068]; HLA-DRA (BioGRID) [PMID 24600555]; HMGN2 (BioGRID) [PMID 33545068]; HSP90B1 (BioGRID) [PMID 33545068]; HSPA1A (BioGRID) [PMID 33545068]; HSPA1B (BioGRID) [PMID 33545068]; HSPA7 (BioGRID) [PMID 33545068]; HSPA8 (BioGRID) [PMID 33545068]; IFITM1 (BioGRID) [PMID 34709727]; IK (BioGRID) [PMID 33961781]; IKBKB (BioGRID) [PMID 29474632]; IL1R1 (BioGRID/HPRD) [PMID 10854325, 17113392]; IL1RAP (BioGRID/HPRD) [PMID 10854325, 17113392]; IL1RL2 (BioGRID) [PMID 26269592]; INCENP (BioGRID) [PMID 33545068]; INTS4P2 (BioGRID) [PMID 22939629]; IRAK1 (IntAct/BioGRID/HPRD) [PMID 10854325, 11397809, 15388348, 16024789, 16107720, 17113392 and 5 more]; IRAK2 (IntAct/BioGRID) [PMID 21903422]; IRF9 (HPRD) [PMID 16169070]; ITCH (IntAct/BioGRID) [PMID 21903422, 33545068].
TOLLIP interacts with ITGB1 (BioGRID) [PMID 33545068]; IVNS1ABP (BioGRID) [PMID 33545068]; KDM3B (BioGRID) [PMID 33961781]; KEAP1 (BioGRID) [PMID 33545068]; KIF11 (BioGRID) [PMID 33545068]; KIF23 (BioGRID) [PMID 33545068]; KRTAP13-3 (IntAct/BioGRID) [PMID 32296183]; KRTAP15-1 (IntAct/BioGRID) [PMID 32296183]; KRTAP19-7 (IntAct/BioGRID) [PMID 32296183]; KRTAP6-1 (IntAct/BioGRID) [PMID 32296183]; KRTAP6-2 (IntAct/BioGRID) [PMID 32296183]; KRTAP7-1 (IntAct/BioGRID) [PMID 32296183]; L2HGDH (BioGRID) [PMID 33545068]; LDB1 (IntAct/BioGRID/HPRD) [PMID 16189514]; LIMA1 (BioGRID) [PMID 33545068]; LMBR1L (BioGRID) [PMID 31073040]; LPL (BioGRID) [PMID 33545068]; LUZP1 (BioGRID) [PMID 33545068]; LYN (BioGRID) [PMID 33545068]; MAGEA1 (BioGRID) [PMID 33545068]; MAGED1 (IntAct/BioGRID) [PMID 21903422]; MAP1LC3A (IntAct/BioGRID) [PMID 25042851, 27513438]; MAP1S (BioGRID) [PMID 33545068]; MAP3K5 (BioGRID) [PMID 31077413]; MAPK14 (BioGRID) [PMID 15388348].
TOLLIP interacts with MAPT (IntAct) [PMID 35063084]; MAZ (BioGRID) [PMID 33545068]; MCCC2 (BioGRID) [PMID 33545068]; MDH2 (BioGRID) [PMID 33545068]; MEDAG (IntAct/BioGRID) [PMID 32296183]; MISP (BioGRID) [PMID 33545068]; MKI67 (BioGRID) [PMID 33545068]; MLEC (BioGRID) [PMID 33545068]; MLH1 (BioGRID) [PMID 33545068]; MPZL1 (BioGRID) [PMID 33545068]; MRPL49 (BioGRID) [PMID 33545068]; MSS51 (IntAct/BioGRID) [PMID 32296183]; MSX2 (IntAct/BioGRID) [PMID 32296183]; MTCL1 (BioGRID) [PMID 33545068]; MVP (IntAct/BioGRID) [PMID 32296183]; MYL6 (BioGRID) [PMID 33545068]; MYO18A (BioGRID) [PMID 33961781]; MYO6 (IntAct/BioGRID) [PMID 29467281, 35271311]; N4BP2 (IntAct/BioGRID) [PMID 20936779]; NAPRT (BioGRID) [PMID 33545068]; NBR1 (IntAct/BioGRID) [PMID 25042851, 33545068]; NCKAP1 (BioGRID) [PMID 33545068]; NDFIP1 (BioGRID) [PMID 33545068]; NDUFS1 (BioGRID) [PMID 33545068]; NEDD4L (IntAct/BioGRID) [PMID 21903422].
TOLLIP interacts with NEDD8 (BioGRID) [PMID 33665565]; NLRC5 (BioGRID) [PMID 36126167]; NMI (BioGRID) [PMID 22863883]; NOC4L (BioGRID) [PMID 33545068]; NOP53 (BioGRID) [PMID 33545068]; NRF1 (IntAct/BioGRID) [PMID 32296183]; NT5DC2 (IntAct/BioGRID) [PMID 21903422]; NTAQ1 (IntAct/BioGRID) [PMID 25416956, 31515488]; NUDT21 (BioGRID) [PMID 33545068]; NUP160 (BioGRID) [PMID 33545068]; ODAM (IntAct/BioGRID) [PMID 21516116, 31515488]; OXR1 (BioGRID) [PMID 22863883]; PAFAH1B1 (BioGRID) [PMID 33545068]; PALLD (BioGRID) [PMID 33545068]; PAPSS1 (BioGRID) [PMID 33545068]; PCID2 (BioGRID) [PMID 33545068]; PCNA (BioGRID) [PMID 33545068]; PDCD11 (BioGRID) [PMID 33961781]; PDCD6 (BioGRID) [PMID 33545068]; PDCD6IP (BioGRID) [PMID 33545068]; PDIA3 (BioGRID) [PMID 33545068]; PEG10 (IntAct/BioGRID) [PMID 21903422]; PFKP (BioGRID) [PMID 33545068]; PFN1 (BioGRID) [PMID 33545068]; PHAF1 (IntAct/BioGRID) [PMID 32296183].
TOLLIP interacts with PHF5A (BioGRID) [PMID 33545068]; PINK1 (BioGRID) [PMID 23244239]; PLD3 (BioGRID) [PMID 33545068]; PNPO (BioGRID) [PMID 33545068]; POLDIP3 (BioGRID) [PMID 33961781]; POLR1G (BioGRID) [PMID 33961781]; PPFIA1 (BioGRID) [PMID 33545068]; PPFIBP1 (BioGRID) [PMID 33545068]; PPP1R12A (BioGRID) [PMID 33545068]; PPP3CA (BioGRID) [PMID 33545068]; PPP6R3 (BioGRID) [PMID 33545068]; PRKCI (BioGRID) [PMID 33545068]; PRKDC (BioGRID) [PMID 33545068]; PRKN (IntAct/BioGRID) [PMID 32311122, 32814053]; PRNP (IntAct/BioGRID) [PMID 29791485]; PRPF39 (IntAct/BioGRID) [PMID 32296183]; PRR20A (BioGRID) [PMID 25416956, 32296183]; PRR20B (BioGRID) [PMID 25416956, 32296183]; PRR20C (IntAct/BioGRID) [PMID 25416956, 32296183]; PRR20D (IntAct/BioGRID) [PMID 25416956, 32296183]; PRR20E (BioGRID) [PMID 25416956, 32296183]; PSMA4 (BioGRID) [PMID 33545068]; PSMB1 (IntAct/BioGRID) [PMID 32296183]; PSMC4 (BioGRID) [PMID 33545068]; PSMD11 (BioGRID) [PMID 33545068].
TOLLIP interacts with PTPN12 (BioGRID) [PMID 33545068]; PTPN23 (BioGRID) [PMID 33545068]; RAB18 (BioGRID) [PMID 33545068]; RAB5C (BioGRID) [PMID 33545068]; RAC1 (BioGRID) [PMID 21291504]; RANBP1 (BioGRID) [PMID 33545068]; RAP1B (BioGRID) [PMID 33961781]; RBFOX1 (IntAct/BioGRID) [PMID 32296183]; RBFOX2 (IntAct/BioGRID) [PMID 20936779]; RBM17 (BioGRID) [PMID 33545068]; RBM34 (BioGRID) [PMID 33545068]; RBPMS (IntAct/BioGRID/HPRD) [PMID 16189514, 25416956]; RCAN1 (BioGRID) [PMID 19716405]; RETSAT (BioGRID) [PMID 33545068]; RHOXF2 (IntAct/BioGRID/HPRD) [PMID 10688190, 16189514, 19447967, 31515488, 32296183]; RING1 (BioGRID) [PMID 33545068]; RLIM (IntAct/BioGRID) [PMID 21903422]; RNF11 (IntAct) [PMID 32814053]; RNF186 (BioGRID) [PMID 33280498]; RNF19B (BioGRID) [PMID 33961781]; RNF26 (BioGRID) [PMID 27368102]; ROBO1 (BioGRID) [PMID 33545068]; RP9 (BioGRID) [PMID 33545068]; RPS27 (BioGRID) [PMID 33545068]; RPS3 (BioGRID) [PMID 33545068].
TOLLIP interacts with RRM2 (BioGRID) [PMID 33545068]; RSPH1 (IntAct) [PMID 35914814]; RTF2 (BioGRID) [PMID 33545068]; RTN3 (BioGRID) [PMID 33545068]; RTRAF (BioGRID) [PMID 33545068]; RUNX1 (IntAct) [PMID 35914814]; SCAMP3 (BioGRID) [PMID 33545068]; SCRN1 (BioGRID) [PMID 33545068]; SDC4 (BioGRID) [PMID 33545068]; SDCBP (BioGRID) [PMID 33545068]; SEPTIN1 (IntAct/BioGRID/HPRD) [PMID 16189514]; SETDB1 (IntAct/BioGRID/HPRD) [PMID 16169070]; SIAH1 (IntAct/BioGRID) [PMID 25416956]; SKP2 (BioGRID) [PMID 29474632]; SLC2A1 (BioGRID) [PMID 33545068]; SLC38A2 (BioGRID) [PMID 33545068]; SLC39A7 (BioGRID) [PMID 33545068]; SMAD7 (BioGRID) [PMID 23027871]; SMCHD1 (BioGRID) [PMID 33545068]; SNAP23 (BioGRID) [PMID 33545068]; SNCA (IntAct) [PMID 32814053]; SNRNP70 (BioGRID) [PMID 33545068]; SNX6 (BioGRID) [PMID 33545068]; SNX8 (BioGRID) [PMID 22939629]; SORD (BioGRID) [PMID 33545068].
TOLLIP interacts with SOX2 (BioGRID) [PMID 34732716]; SPCS2 (BioGRID) [PMID 33545068]; SPTLC1 (BioGRID) [PMID 33545068]; SQSTM1 (IntAct/BioGRID) [PMID 25042851, 27368102, 33545068]; SRI (BioGRID) [PMID 33545068]; SRPK2 (BioGRID) [PMID 33545068]; SRSF11 (BioGRID) [PMID 33545068]; STAM (BioGRID) [PMID 33545068]; STK25 (BioGRID) [PMID 33545068]; STN1 (IntAct/BioGRID) [PMID 32296183]; STOM (BioGRID) [PMID 33545068]; TAGLN3 (BioGRID) [PMID 33545068]; TAX1BP1 (BioGRID) [PMID 33545068]; TBC1D15 (BioGRID) [PMID 33545068]; TBC1D4 (BioGRID) [PMID 33545068]; TBX3 (IntAct/BioGRID) [PMID 20936779]; TCAF1 (IntAct/BioGRID) [PMID 21903422]; TECR (BioGRID) [PMID 33545068]; TENT5A (BioGRID) [PMID 32296183]; TFG (BioGRID) [PMID 33545068]; TFRC (BioGRID) [PMID 33545068]; TGFBR1 (BioGRID) [PMID 23027871]; TGFBR2 (IntAct) [PMID 34591642]; THOP1 (BioGRID) [PMID 33545068]; TJP1 (BioGRID) [PMID 33545068].
TOLLIP interacts with TLR2 (BioGRID/HPRD) [PMID 11751856]; TLR3 (IntAct/BioGRID) [PMID 21903422]; TLR4 (BioGRID/HPRD) [PMID 11751856]; TLR9 (IntAct/BioGRID) [PMID 21903422]; TMEM17 (IntAct/BioGRID) [PMID 26638075]; TMEM276 (BioGRID) [PMID 22863883]; TMEM59 (BioGRID) [PMID 33545068]; TNIK (BioGRID) [PMID 33545068]; TNKS1BP1 (BioGRID) [PMID 33545068]; TOM1 (IntAct/DIP/BioGRID/HPRD) [PMID 14563850, 15047686, 16412388, 25416956, 26320582, 31515488 and 5 more]; TOM1L1 (IntAct/BioGRID/HPRD) [PMID 15047686, 16412388, 20936779, 21903422, 21988832, 26899482 and 3 more]; TOM1L2 (IntAct/BioGRID) [PMID 16412388, 20936779, 32296183, 32311122, 33961781, 35271311]; TOMM40 (BioGRID) [PMID 33545068]; TP53BP1 (BioGRID) [PMID 33545068]; TPM1 (BioGRID) [PMID 33545068]; TPX2 (BioGRID) [PMID 33545068]; TRAF6 (BioGRID) [PMID 19716405, 31077413]; TRIM21 (BioGRID) [PMID 36692217]; TRIM67 (BioGRID) [PMID 36215168]; TRIO (BioGRID) [PMID 33545068]; TRIP12 (BioGRID) [PMID 33961781]; TRIP6 (BioGRID) [PMID 22939629]; TSG101 (BioGRID) [PMID 33545068]; TTC9C (IntAct/BioGRID) [PMID 32296183]; TUBB (BioGRID) [PMID 33545068].
TOLLIP interacts with UBC (BioGRID) [PMID 12628920, 19285159, 23314748, 23880770, 25042851, 28190767]; UBLCP1 (BioGRID) [PMID 33545068]; UBQLN2 (BioGRID) [PMID 33277362]; UBR5 (BioGRID) [PMID 33545068]; UBTF (BioGRID) [PMID 33961781]; USP14 (BioGRID) [PMID 30425250]; USP54 (IntAct/BioGRID) [PMID 32296183]; VDAC3 (BioGRID) [PMID 33545068]; VPS29 (BioGRID) [PMID 22863883]; VPS33A (BioGRID) [PMID 33545068]; VPS35 (BioGRID) [PMID 22863883]; VRK2 (BioGRID) [PMID 33545068]; VTA1 (BioGRID) [PMID 33545068]; WBP2 (BioGRID) [PMID 27578003]; WNK1 (BioGRID) [PMID 33545068]; WRNIP1 (IntAct/BioGRID) [PMID 21903422]; XIAP (IntAct/BioGRID) [PMID 21903422]; XPO1 (BioGRID) [PMID 26673895]; XRN2 (BIND/IntAct/BioGRID) [PMID 15231747]; YAP1 (BioGRID) [PMID 27684187]; YTHDF1 (BioGRID) [PMID 33961781]; ZBTB16 (IntAct/BioGRID/HPRD) [PMID 16169070]; ZFR (BioGRID) [PMID 33545068]; ZFTRAF1 (BioGRID) [PMID 22863883]; ZFYVE16 (BioGRID) [PMID 33545068].
TOLLIP interacts with ZGPAT (BioGRID) [PMID 33961781]; ZHX1 (IntAct/BioGRID) [PMID 16169070]; ZMYND19 (IntAct/BioGRID) [PMID 32296183]; ZNF106 (BioGRID) [PMID 33545068]; ZNF787 (BioGRID) [PMID 33545068]; ZRANB1 (IntAct/BioGRID) [PMID 32296183, 35944360]; ZYX (BioGRID) [PMID 33545068].